Organism: Homo sapiens
Source: Harmonizome dataset WikiPathways Pathways 2024
Set type: pathway
Association: protein-pathway associations from curated pathways
Measurement: association by literature curation

Genes (17):
- GLB1 (galactosidase beta 1)
- HEXA (hexosaminidase subunit alpha)
- GALC (galactosylceramidase)
- NPC2 (NPC intracellular cholesterol transporter 2)
- NEU1 (neuraminidase 1)
- NPC1 (NPC intracellular cholesterol transporter 1)
- HEXB (hexosaminidase subunit beta)
- NEU4 (neuraminidase 4)
- NEU2 (neuraminidase 2)
- GLA (galactosidase alpha)
- SCARB2 (scavenger receptor class B member 2)
- ARSA (arylsulfatase A)
- PSAP (prosaposin)
- NEU3 (neuraminidase 3)
- GBA1 (glucosylceramidase beta 1)
- GM2A (ganglioside GM2 activator)
- LIPA (lipase A, lysosomal acid type)

Set: Degradation pathway of sphingolipids including diseases
Link: https://www.wikipathways.org/pathways/WP4153.html
